Organism: Homo sapiens
Source: ChEA3 tissue library, osteoblast
Content: genes co-expressed with the factor in samples of this tissue

Co-expressed genes (300):
RIMKLB, OGA, ZFP3, RBP5, GOLGA6L5P, FNBP4, PPIEL, MYSM1, PLEKHG4, ANXA9, CD27, ADAMTS10, OR2C3, CAPRIN2, ZNF655, FBXO11, TBC1D3P5, INCA1, RP11-295P9.13, ZDHHC17, GLT8D1, CNTNAP1, SRSF11, ZNF449, MFAP5,
ZNF154, GABRE, ZNF300, CRYZP1, PTGIS, ARPC4-TTLL3, CEACAM19, HEG1, PTPN21, ZFP28, CTD-2623N2.3, BTN2A3P, MTMR11, ZBED5, OVGP1, ADCY6, RP11-419C5.2, ZNF10, SIPA1L1, SAXO4, ABI2, IGLV5-52, RP11-219A15.1, MARCHF6, HERC2P10,
RNF146, SLC16A8, LATS1, ADD3, HMGB3P20, ACAD11, RALGAPB, ZNF671, SPIN3, POGZ, DPYSL3, RP11-762H8.2, SUN1, RBM5, BMPR2, ZNF135, CCN2, ZNF577, DCAF8, RP11-585F1.6, DGKA, CR2, FHL1, RP1-290F12.3, GOLGA8B,
SGMS2, ZNF224, PIGZ, KLF8, EXOG, DSTNP1, SOS1, PRSS12, GON4L, FHIP1B, LPGAT1, CTC-493P15.2, TSSK4, LRSAM1, RP11-603J24.9, CCDC146, SAMD9L, NEO1, FKTN, HCG9P5, PCDHGA2, USP48, TRAF5, DMTF1, PLAGL1,
PON2, ZNF251, NKTR, OTUD4, KIF3A, FBXW2, WIPF2, ZNF441, FBN1, GOLGA8A, RANBP9, LDLRAD2, CSAD, C21orf140, RNF19A, NAALADL2, OCLM, CRIPAK, PEAK1, CH17-258A22.4, KLHDC9, YTHDC2, SLC38A2, FSTL1, SLC23A1,
GPCPD1, PFN1P6, ZNF248, NRBP2, ZNF302, LANCL1, ZNF418, KIAA0753, DAG1, RP11-521C10.1, ZFC3H1, GGNBP2, STK38, SLC9A5, RAB3GAP1, BEST4, SOS2, GLIS2, AF011889.5, MTHFD1L, AFAP1, ATAT1, CLCC1, PJVK, PAFAH1B1,
RABGEF1, CPEB2, PKD2, KIAA1755, METTL14, KMT5B, RNPC3, SLC37A3, PAN2, ZKSCAN8P1, UBXN4, CCNT2, SLC12A1, ETAA1, OSBPL7, PTPRM, ITFG1, RP11-114F3.5, VPS36, ZNF189, AHSA2P, MEDAG, SLC9A6, AC008746.5, OGT,
ZNF558, GLG1, CYP2E1, TMEM87A, ZKSCAN8, ZFP90, FZD7, CCDC39, BMS1P1, MAN2A2, CRYGS, RNF103, CMKLR1, USP25, MICAL3, ACOX2, ARMCX4, SLC4A4, ZNF641, SPTAN1, FBXO9, UBA5, CBX3P9, PRPF39, NAPEPLD,
TNFRSF25, RBM6, SLC44A2, ZNF12, GPRASP1, FAN1, PARVA, ZNF630, RGL4, SON, CTC-281F24.5, SCAF11, PP2D1, GPR107, TGFBR1, ARHGEF37, TIGD7, RAPH1, CCDC80, SMIM14, PPP1R12B, EBLN2, ZNF83, ZC3H12B, ELOCP19,
SLC7A6, ZNF334, PGAP1, KIAA0232, TEAD1, ZDHHC21, NPIPB4, LTBP3, TBC1D3B, FHIP2A, MASP2, SMARCD3, GTF2IP1, RP11-587D21.1, DOP1A, FAM86MP, HERC2P2, VPS13A, MR1, CCNL2, ATP6AP2, PALM, AC063976.7, ZNF45, TJP1,
RP11-434D2.10, UBE2FP3, MDGA1, CACNB4, IFNAR1, ZNF182, SCAF8, FAM8A1, FAM20B, TPTE2P5, EOGT, HIVEP1, ATXN7, HYCC2, RP3-425C14.6, YAP1, CALD1, DCAF5, PLCL1, SUPT7L, NPHP3, TRAPPC11, ZMAT3, PREPL, PRP4K,
ZNF454, PPT2-EGFL8, RP11-949J7.8, ZNF615, TREX2, PHLDB1, SEC31B, FOXJ2, RP5-1173I20.1, ZNF337, LRRC37BP1, MYO6, BACE1, ATP11B, ZNF287, ZNF664, TMEM131, ZFYVE21, GTF2I, AMMECR1L, ZNF44, ZNF846, ARID4B, CPD, AC005077.14

Transcription factor: ZNF662 (zinc finger protein 662)
